Organism: Mus musculus
Source: Gene Ontology annotations
Aspect: molecular function
Evidence codes: IBA biological aspect of ancestor; IDA direct assay; IEA electronic annotation; IGI genetic interaction; IMP mutant phenotype; IPI physical interaction; ISA sequence alignment; ISO sequence orthology; ISS sequence or structural similarity; NAS non-traceable author statement; TAS traceable author statement

Genes annotated directly (80):
- Aimp1 (aminoacyl tRNA synthetase complex-interacting multifunctional protein 1): enables, IDA PMID:11306575
- Alkal1 (ALK and LTK ligand 1): enables, ISS; IEA; ISO
- Alkal2 (ALK and LTK ligand 2): enables, ISS; ISO
- Bmp2 (bone morphogenetic protein 2): contributes to, IEA; ISO | enables, IMP (part of cardiac jelly development; occurs in atrioventricular canal; part of positive regulation of extracellular matrix constituent secretion; part of BMP signaling pathway; part of atrioventricular canal morphogenesis) PMID:16730346; TAS PMID:8898212; IBA; ISO
- Bmp4 (bone morphogenetic protein 4): enables, ISO; IBA; IEA
- Bmp6 (bone morphogenetic protein 6): contributes to, IEA; ISO | enables, IBA
- Bmp7 (bone morphogenetic protein 7): enables, TAS PMID:7590254; IBA
- Bmp8a (bone morphogenetic protein 8a): enables, TAS PMID:9463357; IBA
- Bmp8b (bone morphogenetic protein 8b): enables, TAS PMID:8682296; IBA
- Ccl1 (C-C motif chemokine ligand 1): enables, IDA PMID:9670926; IEA
- Ccl17 (C-C motif chemokine ligand 17): enables, TAS PMID:9835618; IEA
- Ccl2 (C-C motif chemokine ligand 2): enables, IDA PMID:23395675
- Ccl20 (C-C motif chemokine ligand 20): enables, IDA PMID:9862452; IEA
- Ccl24 (C-C motif chemokine ligand 24): enables, IDA PMID:11067944
- Ccl27a (C-C motif chemokine ligand 27A): enables, IDA PMID:10725696
- Clcf1: contributes to, IEA; ISO | enables, IDA PMID:10500198; ISS (part of CNTFR-CLCF1 complex); ISS (part of CRLF-CLCF1 complex); IBA; 2 more
- Cntf (ciliary neurotrophic factor): contributes to, ISO | enables, ISS; IBA; ISO; IEA
- Cntfr (ciliary neurotrophic factor receptor): contributes to, ISO | enables, ISS (part of CNTFR-CLCF1 complex); IEA; ISO
- Crlf1: contributes to, IEA; ISO | enables, ISS (part of CRLF-CLCF1 complex); ISO
- Crlf2: enables, ISO
- Csf1 (colony stimulating factor 1 (macrophage)): enables, IEA; ISO; IBA
- Csf2 (colony stimulating factor 2 (granulocyte-macrophage)): enables, IDA (occurs in granulocyte monocyte progenitor cell) PMID:10652277; IDA (occurs in myeloid lineage restricted progenitor cell) PMID:1350248; ISS; IBA; 2 more
- Csf3 (colony stimulating factor 3 (granulocyte)): enables, NAS PMID:15664994; IEA; IBA; ISO
- Fam3b (FAM3 metabolism regulating signaling molecule B): enables, NAS PMID:12160727; IBA
- Fam3c (FAM3 metabolism regulating signaling molecule C): enables, IDA PMID:37226685; IBA
- Gdf15 (growth differentiation factor 15): enables, IDA PMID:32723474; IMP PMID:33207247; IDA PMID:35202387; IBA; 2 more
- Gh (growth hormone): enables, ISO
- Hmgb1 (high mobility group box 1): enables, IDA (occurs in myeloid lineage restricted progenitor cell) PMID:7635200; IDA (occurs in myeloid lineage restricted progenitor cell) PMID:7741753; ISO; IEA
- Ifna1 (interferon alpha 1): enables, IDA PMID:15240719; IBA; ISO
- Ifnb1 (interferon beta 1, fibroblast): enables, IDA PMID:15240719; IBA; ISO
- Ifng (interferon gamma): enables, IDA PMID:11027433; IDA PMID:11911824; IDA PMID:12925700; IDA PMID:15240719; 4 more
- Ifnl2 (interferon lambda 2): enables, IEA; IBA
- Ifnl3 (interferon lambda 3): enables, IEA; IBA
- Il10 (interleukin 10): enables, IDA PMID:11027433; IMP PMID:15240714; IEA; IBA; 1 more
- Il11 (interleukin 11): enables, IDA (occurs in pro-B cell) PMID:7957045; IBA; IEA; ISO
- Il12a (interleukin 12a): contributes to, IDA (occurs in T cell) PMID:11057672; IBA; IEA; ISO | enables, ISO
- Il12b (interleukin 12b): contributes to, IDA (occurs in T cell) PMID:11057672; IBA; IEA; ISO | enables, ISO
- Il15 (interleukin 15): enables, IMP PMID:10704459; IDA (occurs in natural killer cell) PMID:14607906; IBA; IEA; 1 more
- Il16 (interleukin 16): enables, IDA PMID:9637508; IEA; IBA
- Il17a (interleukin 17A): enables, IDA (part of response to wounding; occurs in extracellular region) PMID:22727489; IDA (part of negative regulation of inflammatory response to wounding; occurs in extracellular region) PMID:27830702; IEA; ISO
- Il17b (interleukin 17B): enables, IDA PMID:17982105; IEA
- Il17c (interleukin 17C): enables, IDA PMID:12077275; IEA
- Il18 (interleukin 18): enables, IDA (occurs in natural killer cell) PMID:11894098; IMP PMID:12829194; IEA; ISS; 2 more
- Il1a (interleukin 1 alpha): enables, IDA PMID:23395675; IEA; IBA; ISO
- Il1b (interleukin 1 beta): enables, IDA PMID:12925700; IDA (occurs in fibroblast) PMID:15292196; IEA; ISO; 1 more
- Il1f10 (interleukin 1 family, member 10): enables, IEA; IBA
- Il2 (interleukin 2): enables, IDA (occurs in T cell) PMID:10485657; IMP (occurs in T cell) PMID:12874832; IDA (occurs in T cell) PMID:1588041; IDA PMID:23395675; 3 more
- Il20 (interleukin 20): enables, IDA PMID:21844205; IBA; ISS PMID:11163236
- Il22 (interleukin 22): enables, IDA (part of negative regulation of inflammatory response; occurs in CD4-positive, alpha-beta T cell; occurs in extracellular region; has input Il22ra1; directly positively regulates interleukin-22 receptor activity) PMID:28811323; IBA
- Il23a (interleukin 23, alpha subunit p19): contributes to, IEA; ISO | enables, IEA
- Il24 (interleukin 24): enables, IBA; ISA PMID:11342597
- Il25 (interleukin 25): enables, IDA PMID:12077275; IEA
- Il3 (interleukin 3): enables, IDA (occurs in granulocyte monocyte progenitor cell) PMID:10652277; IDA (occurs in mast cell) PMID:10872802; IDA (occurs in B cell) PMID:10872802; IDA (occurs in mast cell) PMID:12714518; 7 more
- Il31 (interleukin 31): enables, IDA PMID:21182835; IBA; ISO
- Il33 (interleukin 33): enables, IPI with Il1rl1 (has input Il1rl1) PMID:17623648; IDA PMID:19841166; IDA (part of negative regulation of inflammatory response to wounding; occurs in extracellular region) PMID:27830702; IDA (occurs in extracellular region) PMID:28811323; 3 more
- Il36a (interleukin 36A): enables, IGI with Il1rl2 PMID:21860022; IEA; IBA
- Il36b (interleukin 36B): enables, IGI with Il1rl2 PMID:21860022; IEA; IBA
- Il36g (interleukin 36G): enables, IGI with Il1rl2 PMID:21860022; IEA; IBA
- Il4 (interleukin 4): enables, IDA (occurs in T cell) PMID:10485657; IDA (occurs in B cell) PMID:10549626; IDA (occurs in B cell) PMID:10979977; IDA PMID:11027433; 3 more
- Il5 (interleukin 5): enables, IDA (occurs in B cell) PMID:10872802; IBA; ISO; IEA
- Il6 (interleukin 6): enables, IDA PMID:12925700; IDA PMID:1373998; IDA (part of interleukin-6-mediated signaling pathway) PMID:16330325; IDA PMID:23395675; 4 more
- Il7 (interleukin 7): enables, IDA PMID:12490655; IDA PMID:12970760; IBA; IEA; 1 more
- Il9 (interleukin 9): enables, IGI with Il9r PMID:30082831; IBA; ISO; IEA
- Inhba (inhibin beta-A): contributes to, ISO | enables, ISS; IBA; IEA; ISO
- Inhbe (inhibin beta-E): enables, IDA PMID:37523551; IBA
- Kitl (kit ligand): enables, IDA (occurs in mast cell) PMID:12714518
- Lif (leukemia inhibitory factor): enables, IDA PMID:15012602; IDA (occurs in uterus) PMID:1522892; IEA; ISO; 1 more
- Mif (macrophage migration inhibitory factor (glycosylation-inhibiting factor)): enables, IDA PMID:10364264; IDA PMID:17045821; IBA; IEA; 1 more
- Nampt (nicotinamide phosphoribosyltransferase): enables, ISO
- Ndp (Norrie disease (pseudoglioma) (human)): enables, IDA PMID:15035989; IBA; IEA; ISO
- Osm (oncostatin M): enables, IDA PMID:15012602; IEA; IBA; ISO
- Prl7d1 (prolactin family 7, subfamily d, member 1): enables, IDA (occurs in blood vessel endothelial cell) PMID:7527157
- Scg2 (secretogranin II): enables, IBA; IEA; ISO; ISS PMID:14970115
- Spp1 (secreted phosphoprotein 1): enables, NAS PMID:11264474
- Timp1 (tissue inhibitor of metalloproteinase 1): enables, ISS; IEA; ISO
- Tnf (tumor necrosis factor): enables, IDA (occurs in hematopoietic stem cell) PMID:11588035; IDA (occurs in fibroblast) PMID:11894098; IDA (part of positive regulation of canonical NF-kappaB signal transduction) PMID:12867038; IDA (part of tumor necrosis factor-mediated signaling pathway; occurs in extracellular region; directly positively regulates tumor necrosis factor receptor activity) PMID:14985352; 10 more
- Tslp (thymic stromal lymphopoietin): enables, IDA PMID:10974033; IEA; IBA; ISO
- Vegfa (vascular endothelial growth factor A): enables, ISS; IEA; ISO
- Wnt1 (WNT family member 1): enables, IDA PMID:10557084; IBA; IEA; ISO
- Wnt5a (WNT family member 5A): enables, IDA PMID:18986540; IBA

Genes annotated directly: enables, IEA; ISO (8):
- Il17d (interleukin 17D)
- Il17f (interleukin 17F)
- Fgf2 (fibroblast growth factor 2)
- Edn1 (endothelin 1)
- Lifr (LIF receptor alpha)
- Thpo (thrombopoietin)
- Il13 (interleukin 13)
- Il6st (interleukin 6 signal transducer)

Genes annotated directly: enables, IBA (47):
- Wnt8a (WNT family member 8A)
- Wnt10a (WNT family member 10A)
- Wnt3 (WNT family member 3)
- Wnt9a (WNT family member 9A)
- Il22b (interleukin 22B)
- Tnfsf13 (tumor necrosis factor (ligand) superfamily, member 13)
- Fam3a (FAM3 metabolism regulating signaling molecule A)
- Gdf9 (growth differentiation factor 9)
- Ifnk (interferon kappa)
- Gdf1 (growth differentiation factor 1)
- Bmp15 (bone morphogenetic protein 15)
- Wnt6 (WNT family member 6)
- Wnt5b (WNT family member 5B)
- Lefty1 (left right determination factor 1)
- Wnt10b (WNT family member 10B)
- Tnfsf12 (tumor necrosis factor (ligand) superfamily, member 12)
- Lta (lymphotoxin A)
- Bmp10 (bone morphogenetic protein 10)
- Ctf2 (cardiotrophin 2)
- Gdf3 (growth differentiation factor 3)
- Gdf11 (growth differentiation factor 11)
- Bmp3 (bone morphogenetic protein 3)
- Inhbb (inhibin beta-B)
- Gdf5 (growth differentiation factor 5)
- Fam3d (FAM3 metabolism regulating signaling molecule D)
- Wnt11 (WNT family member 11)
- Gdf6 (growth differentiation factor 6)
- Tnfsf15 (tumor necrosis factor (ligand) superfamily, member 15)
- Tgfb3 (transforming growth factor, beta 3)
- Inhbc (inhibin beta-C)
- Gdf7 (growth differentiation factor 7)
- Wnt3a (WNT family member 3A)
- Tgfb2 (transforming growth factor, beta 2)
- Ltb (lymphotoxin B)
- Wnt16 (WNT family member 16)
- Wnt4 (WNT family member 4)
- Wnt8b (WNT family member 8B)
- Inha (inhibin alpha)
- Ifne (interferon epsilon)
- Bmp5 (bone morphogenetic protein 5)
- Wnt9b (WNT family member 9B)
- Gdf10 (growth differentiation factor 10)
- Tnfsf14 (tumor necrosis factor (ligand) superfamily, member 14)
- Lefty2 (left-right determination factor 2)
- Wnt2b (wingless-type MMTV integration siteWNT)
- Wnt7b (WNT family member 7B)
- Tnfsf13b (tumor necrosis factor (ligand) superfamily, member 13b)

Genes annotated directly: enables, IEA (8):
- Ccl19 (C-C motif chemokine ligand 19)
- Cx3cl1 (C-X3-C motif chemokine ligand 1)
- Flt3l (FMS-like tyrosine kinase 3 ligand)
- Il1rn (interleukin 1 receptor antagonist)
- Il36rn (interleukin 36 receptor antagonist)
- Sectm1a (secreted and transmembrane 1A)
- Sectm1b (secreted and transmembrane 1B)
- Tnfsf4 (tumor necrosis factor (ligand) superfamily, member 4)

Genes annotated directly: enables, IBA; ISO (11):
- Ctf1 (cardiotrophin 1)
- Ifna12 (interferon alpha 12)
- Ifna5 (interferon alpha 5)
- Eda (ectodysplasin-A)
- Ifna9 (interferon alpha 9)
- Ifna11 (interferon alpha 11)
- Ifna6 (interferon alpha 6)
- Ifna4 (interferon alpha 4)
- Ifna7 (interferon alpha 7)
- Ifna2 (interferon alpha 2)
- Ifna13 (interferon alpha 13)

Genes annotated directly: enables, IBA; IEA; ISO (16):
- Mstn (myostatin)
- Il19 (interleukin 19)
- Wnt2 (WNT family member 2)
- Tgfb1 (transforming growth factor, beta 1)
- Tnfsf10 (tumor necrosis factor (ligand) superfamily, member 10)
- Epo (erythropoietin)
- Fasl (Fas ligand)
- Ifna14 (interferon alpha 14)
- Ifnab (interferon alpha B)
- Ifna15 (interferon alpha 15)
- Cd40lg (CD40 ligand)
- Wnt7a (WNT family member 7A)
- Ifna16 (interferon alpha 16)
- Gdf2 (growth differentiation factor 2)
- Tnfsf11 (tumor necrosis factor (ligand) superfamily, member 11)
- Nodal (nodal growth differentiation factor)

Genes annotated directly: enables, IBA; IEA (4):
Gm13276, Gm13275, Gm13283, Gm13271

Further genes annotated to more specific terms (36):
- Ppbp (pro-platelet basic protein)
- Xcl1 (chemokine (C motif) ligand 1)
- Ccl7 (C-C motif chemokine ligand 7)
- Cxcl16 (C-X-C motif chemokine ligand 16)
- Ccl21c
- C3 (complement component 3)
- Ccl28 (C-C motif chemokine ligand 28)
- Pf4 (platelet factor 4)
- Cxcl14 (C-X-C motif chemokine ligand 14)
- Ccl25 (C-C motif chemokine ligand 25)
- Cxcl3 (C-X-C motif chemokine ligand 3)
- Ccl11 (C-C motif chemokine ligand 11)
- Ccl21a (C-C motif chemokine ligand 21 (serine))
- Ccl8 (C-C motif chemokine ligand 8)
- Cxcl12 (C-X-C motif chemokine ligand 12)
- Hc (hemolytic complement)
- Ccl4 (C-C motif chemokine ligand 4)
- Cxcl9 (C-X-C motif chemokine ligand 9)
- Ccl3 (C-C motif chemokine ligand 3)
- Cxcl10 (C-X-C motif chemokine ligand 10)
- Ccl12 (C-C motif chemokine ligand 12)
- Cxcl13 (C-X-C motif chemokine ligand 13)
- Ccl6 (C-C motif chemokine ligand 6)
- AI182371 (expressed sequence AI182371)
- Cxcl15 (C-X-C motif chemokine ligand 15)
- Cxcl5 (C-X-C motif chemokine ligand 5)
- Ccl22 (C-C motif chemokine ligand 22)
- Cklf (chemokine-like factor)
- Cxcl2 (C-X-C motif chemokine ligand 2)
- Ccl26 (C-C motif chemokine ligand 26)
- Ccl5 (C-C motif chemokine ligand 5)
- Ccl21b (C-C motif chemokine ligand 21B (leucine))
- Cxcl1 (C-X-C motif chemokine ligand 1)
- Ccl9 (C-C motif chemokine ligand 9)
- Cxcl17 (C-X-C motif chemokine ligand 17)
- Gpr15lg (G protein coupled receptor 15 ligand)

GO term: cytokine activity
The activity of a soluble extracellular gene product that interacts with a receptor to effect a change in the activity of the receptor to control the survival, growth, differentiation and effector function of tissues and cells.
Identifier: GO:0005125
Parent terms: is a receptor ligand activity
Child terms with annotated genes: chemokine activity (44)
